# Ritscher-Schinzel Syndrome 3

Organism: Homo sapiens
Source: Rat Genome Database disease ontology annotations
Evidence codes: IAGP association of genotype and phenotype

Genes annotated directly (1):
- VPS35L (VPS35 endosomal protein sorting factor like): IAGP from ClinVar; IAGP from OMIM; IAGP from ClinVar PMID:25741868

Identifier: DOID:9008236
Synonyms: RTSC3; VPS35L-RELATED CONDITION
Parent terms: is a Ritscher-Schinzel syndrome
